Organism: Homo sapiens
Source: DoRothEA, low-confidence levels D and E
Confidence scale: A (highest, curated) to E (lowest, predicted from motifs or co-expression)

Confidence D, positive mode of regulation (5):
- EN1 (engrailed homeobox 1)
- EN2 (engrailed homeobox 2)
- HOXA9 (homeobox A9)
- HOXC8 (homeobox C8)
- SMAD4 (SMAD family member 4)

Transcription factor: BPTF (bromodomain PHD finger transcription factor)
